Organism: Homo sapiens
Source: Harmonizome dataset COSMIC Cell Line Gene Mutation Profiles
Set type: cell line
Association: gene-cell line associations by mutation of gene in cell line
Measurement: gene mutation by data aggregation

Genes (430):
ABCA9 ABCB1 ABCD2 ABI3BP ABRAXAS2 ABTB3 ACTN1 ADAMTS19 ADAMTS7 ADAMTSL2 ADH1A AFG2A AGO2 AGTR1 AHNAK2 ALS2CL ANKIB1 ANKRD36 ANKZF1 APOB ARHGAP25 ARID3A ARK2C ARMC1 ARPC1B
ARSH ARSI AS3MT ASB5 ATG13 ATP1A3 ATR BBS2 BCAT1 BLTP2 BMS1 BPIFA1 BRD1 CACNA1B CADM3 CAGE1 CANX CAPN7 CARD11 CARMIL1 CBL CC2D1B CC2D2A CCDC80 CD2AP
CEBPE CHD3 CHD7 CHRDL2 CHRNB4 CHST8 CIAO1 CKAP5 CLCN7 CLCNKB CLEC16A CLIP2 CNPPD1 CNTLN COL11A2 COL21A1 COL26A1 COL4A6 COL6A3 CPNE6 CPPED1 CRYBG1 CSMD1 CTNNA1 CTNND2
CUL2 CYP39A1 CYP7A1 DACT1 DCAF5 DCAF6 DCLK3 DDOST DDX60L DGKE DHX58 DLG2 DMGDH DNAAF3 DNAH3 DNAH8 DPP8 DPY19L4 DRC5 DTNB DYNC1I1 EGLN1 EHD1 ELL2 ELOA2
EPB41L3 EPHA1 ERC1 F12 FAM161A FAM171A2 FAM234B FAM47C FBXL2 FBXO48 FCGR3A FCHSD2 FCRL2 FGD1 FGFBP2 FGGY FGL1 FH FHIP2B FLNC FLT3 FLVCR1 FLVCR2 FMN1 FOXN3
FRAS1 FRMD6 FSCN1 FSTL5 FUCA2 FUS GAD2 GAS2L3 GDF15 GIMAP1 GLB1L3 GLE1 GOLGA4 GPATCH11 GPR137 GPR137C GPR85 GRHL1 GRIA2 GRIA4 GRIN2B GRM7 GTSE1 H2AC14 HCLS1
HERC1 HFM1 HIP1 HIP1R HIPK3 HLA-DOB HMCN1 HMGN5 HOOK1 HS6ST2 HS6ST3 HYDIN IFIH1 IGFALS IGSF1 IKZF3 INPP5D ITGA11 ITPKC ITPR1 ITPRID1 JAKMIP2 JPH1 KCND2 KEAP1
KIAA1549 KIAA1671 KIF13A KIF26A KIRREL3 KLHL20 KLK13 KLK9 KNTC1 KRAS KYAT1 LAMA3 LAMB3 LANCL1 LCT LHCGR LILRB2 LMBRD2 LMTK1 LRP1 LRP2 LRRIQ1 MAG MAGEA11 MAGEB10
MAGEB16 MAGEC1 MAP3K19 MATN2 MC2R MCM8 MDH1B MECP2 MEGF10 METTL8 MFN2 MGAM MIB1 MINDY1 MINDY2 MINK1 MKI67 MOGAT3 MON1A MPP2 MRGPRX2 MTBP MTFR1L MTUS2 MUC5AC
MUC5B MXRA5 MYCBPAP MYH2 MYH3 MYO18A MYO18B N4BP3 NAB1 NAMPT NCOR1 NDC80 NEB NEBL NECTIN3 NES NIFK NIPBL NLGN4X NMNAT1 NPFFR2 NRSN2 NUDT3 NUDT6 NUP210
NXPE2 OR10S1 OR4M2 OR4N2 OR51G2 OR52H1 OR56A3 OR5B17 OR5M3 OSBP OTOP1 PADI1 PAF1 PAK5 PCBP3 PCK1 PCNX1 PCSK5 PCSK7 PDE4D PDGFRL PEAK1 PELP1 PGBD5 PHACTR3
PHKA1 PHKA2 PHRF1 PI4K2A PIAS2 PKD1L2 PKHD1L1 PLBD1 PLCH1 PLEK2 PLEKHA4 PLEKHH3 PLSCR2 PMPCB PNPLA5 POLE POLR3B POM121L12 POMZP3 POP1 POU5F1B PPP1R16B PPP1R9A PPP5C PRIM2
PRUNE2 PTGER4 PYCR3 PZP QRFPR QRICH2 RAB3GAP1 RALGAPA1 RALYL RAPGEF4 RASSF3 RBFOX1 RBM12B RBM24 RGPD3 RNF133 RNGTT RP1L1 RPL3 RPS6KA2 RTTN RUBCNL RYR1 SAMD9 SBF2
SCN4A SCN9A SDAD1 SDK1 SERPINI2 SF3B3 SH3GL2 SH3RF2 SIPA1 SIPA1L2 SLC27A1 SLC2A13 SLC30A10 SLC30A8 SLC7A6 SLC7A8 SLIT1 SLIT2 SLITRK4 SLITRK6 SLX4 SMARCA4 SMYD2 SNX14 SPAG9
SPATA13 SPATA31D1 SPATA31D4 SPTBN2 SRCIN1 STARD9 STK11 STK32A STXBP5 STXBP5L SUFU SUPT4H1 SUPT6H SYNE1 TAAR5 TAF13 TAS2R1 TBC1D23 TBL1XR1 TCEA2 TCEA3 TCHP TDRD12 TENM1 TFIP11
THNSL2 THOP1 TIAM2 TJP1 TMC2 TMC7 TMEM63A TNC TNN TNR TNRC6C TNS3 TP53BP1 TRDN TRIM65 TRIP11 TRO TRPM1 TRPM2 TRPV5 TRUB1 TSHZ3 TTC28 TTN UNC13C
UNC5D USH1C USP10 USP34 USP41P USP6 UVSSA VARS2 VCL WAPL XIRP2 ZBTB17 ZBTB4 ZCWPW2 ZFHX3 ZFPM2 ZFYVE27 ZNF135 ZNF14 ZNF215 ZNF22 ZNF354B ZNF385A ZNF425 ZNF654
ZNF729 ZNF737 ZNF749 ZNF766 ZSCAN29

Gene list: A549
Human lung carcinoma established from an explanted lung tumor which was removed from a 58-year-old Caucasian man in 1972; cells were described to induce tumors in athymic mice and to synthesize lecithin. (BRENDA Tissue and Enzyme Source Ontology, BTO_0000018)
